GO term: sleep
Species: Canis lupus familiaris
Database: Gene Ontology annotations
Description: Any process in which an organism enters and maintains a periodic, readily reversible state of reduced awareness and metabolic activity. Usually accompanied by physical relaxation, the onset of sleep in humans and other mammals is marked by a change in the electrical activity of the brain.
Identifier: GO:0030431
Parent terms: is a multicellular organismal process
Child terms with annotated genes: circadian sleep/wake cycle, sleep (1)
Aspect: biological process
Evidence codes: IBA biological aspect of ancestor; IEA electronic annotation

Genes annotated directly (1):
- HCRT (hypocretin neuropeptide precursor): involved in, IBA; IEA

Further genes annotated to more specific terms (1):
- PLN (phospholamban)
